# HEC1A

Organism: Homo sapiens
Source: Harmonizome dataset CCLE Cell Line Gene CNV Profiles
Set type: cell line
Association: gene-cell line associations by copy number variation of gene across cell lines
Measurement: copy number variation by microarray

High copy number (247):
LOC100132352, OCIAD2, SH3BP4, TBC1D3C, HRG, KCNJ12, KCNJ18, LINC02693, TSPEAR, LRP1B, SDHAP1, TNFRSF13C, SHISA8, CPAMD8, APOD, TBC1D16, MAP2K3, KIR3DL3, KIR2DL3, KRTAP9-8, FCGBP, KRTAP9-3, CACNA1G, GSTM1, FGFR1,
PABPC1P2, ZEB2-AS1, CCL4L2, CCL4L1, CCL3L1, CCL3L3, ARHGAP15, NEFH, ANKRD36, ACVR2A, ORC4, KYNU, RBFOX3, TEX41, LOC100288637, ZEB2, NBDY, LYPD6, MMADHC, YY1P2, LYPD1, QTMAN, ZRANB3, NXPH2, SPOPL,
LOC100507600, MCM6, LCT, DARS1, CXCR4, RND3, ITIH1, SNORD19B, SPCS1, SNORD19, GLT8D1, GNL3, NEK4, SNORD69, TEX264, IQCF3, IQCF6, IQCF4P, GRM2, RAB3GAP1, MAP3K19, HNMT, LINC00696, DUSP7, IQCF5,
IQCF1, IQCF2, KIF5C, LYPD6B, EPC2, DCAF1, CCDC74A, SELENOK, ACTR8, CHDH, MIR4787, RBM15B, MANF, GLYCTK, MIR135A1, UBXN4, KIF15, ZNF502, ZNF501, KIAA1143, STIMATE-MUSTN1, STIMATE, MUSTN1, ITIH3, ITIH4,
MIR128-1, RFT1, RAD54L2, BAP1, CCNT2, CCNT2-AS1, ACMSD, GPR62, PCBP4, ABHD14A, ABHD14B, ACY1, RRP9, RPL29, PARP3, POC1A, ABHD14A-ACY1, LINC03124, CDRT15P3, RAB6D, IL17RB, C3orf18, HEMK1, MAPKAPK3, CISH,
PRKCD, MIRLET7G, WDR82, CFC1, CACNA2D3-AS1, LRTM1, ZMYND10, NPRL2, TMEM115, CYB561D2, LINC01120, DNAH1, SPATA12, PHF7, SEMA3G, TNNC1, NISCH, MIR3679, PBRM1, ALAS1, TWF2, TLR9, MIR564, TMEM42, ZDHHC3,
TGM4, TOPAZ1, NICN1, AMT, TCTA, FAM168B, PLEKHB2, XCR1, CCR1, IFRD2, NAA80, HYAL3, WNT5A, APEH, MST1, PPM1M, HYAL1, LARS2-AS1, HYAL2, TUSC2, ESRG, QARS, USP19, WDR6, MIR425,
NDUFAF3, IMPDH2, DALRD3, MIR191, DAG1, CXCR6, ARHGEF4, P4HTM, LARS2, QRICH1, LIMD1, LIMD1-AS1, CCDC66, ZNF660, ZNF197, ZNF35, TASOR, SLC6A20, CCR9, PDE12, CACNA2D2, HESX1, ASB14, ARHGEF3-AS1, CACNA1D,
IL17RD, CDCP1, EXOSC7, CLEC3B, STAB1, CDHR4, DENND6A, ARF4, AMIGO3, GMPPB, RNF123, MON1A, MST1R, INKA1, MIR5193, IP6K1, MIR138-1, PTH1R, MYL3, NRADDP, CCDC12, USP4, RBM5-AS1, GPR148, TMEM158,
AMER3, LOC440910, POTEE, SACM1L, SCAP, RTP3, CCR5, CCR2, CCR3, FYCO1, C3orf62, MIR4271, KLHDC8B, CCDC71, LAMB2, LAMB2P1, CIMIP7, RASSF1, BSN-DT, BSN, TKT, RBM6

Low copy number (341):
ELAVL2, LINC01019, RASSF8, LINC01426, FOCAD, PTGFR, CRYBB2P1, GDF6, HEATR4, CYP4F2, SUSD4, OR11A1, OR12D2, OR12D3, OR10C1, OR14J1, OR5V1, TRIM27, LOC401242, ZNF311, LOC100129636, OR2B3, OR2W1, OR2J3, MRPS18B,
PRR3, GNL1, HLA-E, MIR877, PPP1R10, ABCF1, LARP4, ZKSCAN4, ZSCAN26, NKAPL, ZSCAN9, TOB2P1, ZSCAN31, GPX5, SCAND3, ZSCAN23, ZSCAN12, OR2H1, ZNF204P, ZNF391, ZNF184, ZKSCAN3, KAAG1, MRS2, ALDH5A1,
NRSN1, AGAP4, WASHC2C, HDGFL1, DIP2B, VN1R10P, POM121L2, PRSS16, H4C9, H2BC12, LOC100270746, H2BC11, MIR3143, H2AC12, H2AC11, ZSCAN12P1, ZNF165, OR2B6, H2AC17, H3C12, H2BC17, OR2B2, ZKSCAN8, ZSCAN16, PGBD1,
ZNF322, ABT1, GABBR1, HLA-F, UBD, HLA-G, HCG4, LOC554223, RPP21, HLA-L, TRIM26, TRIM10, TRIM15, TRIM40, GPX6, MAS1L, LINC01012, FMN1, POLR1H, PPP1R11, TRIM31, TDP2, ACOT13, C6orf62, H3C8,
H2BC10, H4C7, H4C6, H2BC9, H3C7, H2AC2P, H2AC4, SLC17A4, SLC17A1, H2AC16, H1-5, H4C13, H3C11, H2BC14, H3C10, LOC100131289, H2AC14, H2BC13, H2AC13, H4C11, H2AC15, H2BC15, H4C12, HCG11, HMGN4,
BTN1A1, LOC285819, BTN2A2, BTN3A2, BTN2A3P, BTN3A3, MOG, ZFP57, TMEM161B-DT, OR2H2, SNORD32B, HLA-J, XPR1, GUSBP2, RNF39, H3C2, SLC17A2, H4C2, ACTN2, SLC17A3, TRIM38, H4C1, H3C1, H1-1, IFITM4P,
GMNN, KIAA0319, RIPOR2, H4C8, H1-2, H2BC1, CMAHP, H2AC1, SCGN, LINC01015, BTN3A1, PRL, TRIM39, TRIM39-RPP21, NBAT1, ID4, SOX4, MIR9-2HG, MIR9-2, ST8SIA4, MIR583, LINC01554, GPR150, SPATA9, RFESD,
GLRX, RHOBTB3, ARSK, ERAP1, LIX1, LNPEP, SKIC3, RIOK2, LOC100133050, RGMB-AS1, RGMB, LOC100289230, DNAJC6, MIR3660, HLA-F-AS1, H1-3, H1-6, H4C3, HFE, SLCO4C1, CETN3, TUBA3C, TMEM161B, PCSK1, ERAP2,
CHD1, GIN1, PPIP5K2, MACIR, FAM174A, MECOM, PAM, H3C6, LINC00240, HCG18, HCG17, NALCN, FAM81B, MIR2277, NR2F1, SLCO6A1, MBLAC2, POLR3G, CD24, MIR548A1, MEF2C, CAST, NUDT12, LY75-CD302, LY75,
GPLD1, H2BC4, H2AC6, H2AC8, H2BC8, LYSMD3, ARRDC3, ARRDC3-AS1, OR2J2, HCG9, GAPT, PLK2, H2BC6, H4C4, H3C4, H2AC7, H4C5, H2BC7, NR2F1-AS1, BTN2A1, POLR1HASP, H1-4, CERS6, H3C3, H2BC3,
H2BC5, POU5F2, ERCC8, CDCA7L, ELOVL7, DEPDC1B, PART1, SLF1, LEPROT, PRKCE, ACTBL2, E2F3, LEPR, MIER3, SETD9, GPBP1, ADGRV1, NDUFAF2, MBOAT1, ANXA2, MAP3K1, LOC728554, ELL2, RAB9BP1, ADAM12,
ARHGEF39, SIT1, CCDC107, RMRP, CD72, TESK1, MIR4667, CIMIP2B, CA9, TPM2, TLN1, CREB3, MSMP, RGP1, GBA2, NPR2, SPAG8, HINT2, FAM221B, OR13J1, SPAAR, TMEM8B, HRCT1, OR2S2, NPSR1-AS1,
DCAF12, ATP8B5P, AQP3, ARB2A, SUGT1P1, ANKRD18B, ANXA2P2, PTENP1, PRSS3, UBAP1, SPMIP6, MYORG, NUDT2, DNAJB5, SPATA31F2P, STOML2, VCP, ATOSB, FANCG, PIGO, SPATA31G1, MCTP1, SPATA31F1, CCL21, IL11RA,
CCL27, CCL19, CNTFR-AS1, PHF24, SNORD121A, NOL6, DNAI1, ENHO, KIF24, FAM219A, CCIN, GNE, UNC13B, RPP25L, GALT, SIGMAR1
